SNTB1 (Homo sapiens): relations recorded in curated interaction databases

SNTB1 interacts with ABCA1 (IntAct/HPRD) [PMID 16192269, 16192270]; ADGRB1 (BioGRID) [PMID 23782696]; ADRA1D (IntAct/BioGRID/HPRD) [PMID 16533813, 18468998, 21115837, 26617989, 27382054]; ASNSD1 (IntAct) [PMID 29144123, 30126976]; BSG (BioGRID) [PMID 34709727]; CARM1 (BioGRID) [PMID 24981860]; CASK (IntAct/BioGRID) [PMID 32707033]; CD81 (IntAct) [PMID 32900848]; CFTR (IntAct) [PMID 36012204]; CTNNAL1 (IntAct) [PMID 21115837]; CYSLTR2 (IntAct) [PMID 29144123, 30126976]; DDX39A (BioGRID) [PMID 32393512]; DGKZ (BioGRID/HPRD) [PMID 11352924]; DMD (IntAct/BioGRID/HPRD) [PMID 7844150, 8576247, 28514442, 33961781]; DTNA (IntAct/BioGRID/HPRD) [PMID 9356463, 10545507, 24981860]; DTNB (BioGRID) [PMID 24981860, 33961781]; EZR (IntAct/BioGRID) [PMID 29568061]; FGFR1 (IntAct/BioGRID) [PMID 35384245]; FGFR3 (IntAct/BioGRID) [PMID 35384245]; FGFR4 (IntAct/BioGRID) [PMID 35384245]; FLT4 (IntAct/BioGRID) [PMID 35384245]; FRMPD4 (IntAct) [PMID 29144123, 30126976]; GUCY1A2 (IntAct) [PMID 29144123, 30126976]; HMG20A (IntAct/BioGRID) [PMID 28514442, 33961781]; INSYN1 (BioGRID) [PMID 33961781].
SNTB1 interacts with KCNA4 (BioGRID) [PMID 33961781]; KCNJ12 (BioGRID/HPRD) [PMID 15024025]; KCNK3 (IntAct) [PMID 36012204]; KRAS (BioGRID) [PMID 30639242]; LRCH3 (BioGRID) [PMID 29467281]; LURAP1 (BioGRID) [PMID 33961781]; MAPK12 (IntAct/HPRD) [PMID 10212242, 29144123, 30126976]; MARK1 (BioGRID) [PMID 36736316]; MARK2 (BioGRID) [PMID 36736316]; MARK3 (BioGRID) [PMID 36736316]; MORC3 (IntAct/BioGRID) [PMID 26496610]; NDEL1 (IntAct/BioGRID) [PMID 28514442, 33961781]; NOS1 (BioGRID) [PMID 33961781]; NRP1 (BioGRID) [PMID 34709727]; PDGFRB (IntAct/BioGRID) [PMID 35384245]; PLEKHA2 (BioGRID) [PMID 33961781]; PLEKHA4 (BioGRID) [PMID 31091453]; PRKACA (BioGRID) [PMID 33957083]; RHOB (BioGRID) [PMID 31871319, 34079125]; RHOJ (BioGRID) [PMID 31871319]; RHOQ (BioGRID) [PMID 31871319]; RND3 (BioGRID) [PMID 31871319]; ROR2 (IntAct/BioGRID) [PMID 35384245]; RPS6KA1 (BioGRID) [PMID 30726710]; SAV1 (IntAct/BioGRID) [PMID 24255178].
SNTB1 interacts with SCN4A (HPRD) [PMID 9412493]; SCN5A (BioGRID/HPRD) [PMID 9412493]; SGF29 (BioGRID) [PMID 33961781]; SIRT3 (BioGRID) [PMID 19343720]; SLC16A7 (IntAct) [PMID 29144123, 30126976]; SNTB2 (BioGRID) [PMID 24981860, 33961781]; SNTG1 (BioGRID) [PMID 33961781]; SNTG2 (IntAct/BioGRID) [PMID 28514442, 33961781]; SPZ1 (IntAct/BioGRID) [PMID 35140242]; SQSTM1 (BioGRID) [PMID 30581152]; TAGAP (BioGRID) [PMID 33961781]; TANC1 (IntAct) [PMID 29144123, 30126976]; TNS1 (IntAct/BioGRID) [PMID 27880917]; TNS2 (BioGRID) [PMID 27432908, 28675297]; TNS3 (IntAct/BioGRID) [PMID 27880917]; UTRN (IntAct/DIP/BioGRID/HPRD) [PMID 7844150, 8576247, 24981860, 35271311]; VIRMA (BioGRID) [PMID 29507755]; ZGPAT (IntAct/BioGRID) [PMID 24981860]; ZRANB1 (BioGRID) [PMID 35944360].
SNTB1 is in a complex with DAG1 (IntAct) [PMID 14681455, 19899002, 29068540]; DMD (IntAct) [PMID 14681455, 19899002, 29068540]; DTNA (IntAct) [PMID 14681455, 19899002, 29068540]; DTNB (IntAct) [PMID 14681455, 19899002, 29068540]; SGCA (IntAct) [PMID 14681455, 19899002, 29068540]; SGCB (IntAct) [PMID 14681455, 19899002, 29068540]; SGCD (IntAct) [PMID 14681455, 19899002, 29068540]; SGCG (IntAct) [PMID 14681455, 19899002, 29068540]; SNTA1 (IntAct) [PMID 14681455, 19899002, 29068540]; SSPN (IntAct) [PMID 14681455, 19899002, 29068540]; UTRN (IntAct) [PMID 14681455, 19899002, 29068540].